Disease: mitochondrial DNA depletion syndrome 13
Species: Mus musculus
Database: Alliance of Genome Resources disease annotations
Description: A mitochondrial DNA depletion syndrome that is characterized by early infantile onset of encephalopathy, hypotonia, lactic acidosis, and severe global developmental delay, and has material basis in autosomal recessive inheritance of homozygous mutation in the F-box and leucine-rich repeat protein 4 gene on chromosome 6q16.
Identifier: DOID:0080131
Synonyms: FBXL4 deficiency; FBXL4-related condition; FBXL4-related encephalomyopathic mitochondrial DNA depletion syndrome; mitochondrial DNA depletion syndrome 13 (encephalomyopathic type); MTDPS13
Parent terms: is a autosomal recessive disease; is a mitochondrial DNA depletion syndrome; is a mitochondrial encephalomyopathy
Evidence codes: IEA electronic annotation

Associated genes (1):
- Fbxl4 (F-box and leucine-rich repeat protein 4): implicated via orthology, IEA based on FBXL4 (Hsa), fbxl4 (Dre)
